Kidney-L3-Renin-positive Juxtaglomerular Granular
Homo sapiens, Enrichr library Azimuth 2023

Set type: marker genes of a cell type
Resource: https://azimuth.hubmapconsortium.org/

Genes (9):
- ADCY3 (adenylate cyclase 3)
- CACNB2 (calcium voltage-gated channel auxiliary subunit beta 2)
- COL13A1 (collagen type XIII alpha 1 chain)
- GRID2 (glutamate ionotropic receptor delta type subunit 2)
- PIP5K1B (phosphatidylinositol-4-phosphate 5-kinase type 1 beta)
- PRKG1 (protein kinase cGMP-dependent 1)
- REN (renin)
- SLIT3 (slit guidance ligand 3)
- WFDC1 (WAP four-disulfide core domain 1)
